GO term: midbrain development
Species: Gallus gallus
Database: Gene Ontology annotations
Description: The process whose specific outcome is the progression of the midbrain over time, from its formation to the mature structure. The midbrain is the middle division of the three primary divisions of the developing chordate brain or the corresponding part of the adult brain (in vertebrates, includes a ventral part containing the cerebral peduncles and a dorsal tectum containing the corpora quadrigemina and that surrounds the aqueduct of Sylvius connecting the third and fourth ventricles).
Identifier: GO:0030901
Synonyms: mesencephalon development
Parent terms: is a animal gross anatomical part developmental process; part of brain development
Child terms with annotated genes: cell proliferation in midbrain (1); corpora quadrigemina development (1); midbrain dopaminergic neuron differentiation (5)
Aspect: biological process
Evidence codes: IBA biological aspect of ancestor; IEA electronic annotation

Genes annotated directly (1):
- OTX1 (orthodenticle homeobox 1): involved in, IBA

Genes annotated directly: involved in, IEA (6):
CTNNB1, FOXB1, KDM2B, LRP6, UQCRQ, WLS

Further genes annotated to more specific terms (4):
- LMX1A (LIM homeobox transcription factor 1, alpha)
- RAC1 (ras-related C3 botulinum toxin substrate 1 (rho family, small GTP binding protein Rac1))
- WNT2 (Wnt family member 2)
- WNT9B (Wnt family member 9B)
